Organism: Mus musculus (genes given as human orthologs)
Source: Harmonizome dataset MPO Gene-Phenotype Associations
Set type: phenotype
Association: gene-phenotype associations from phenotyping studies of knockout mice
Measurement: association by various assays depending on phenotype

Genes (47):
ERBIN NALCN NFASC EBF2 SH3TC2 ABCD1 LEP CACNB4 LAMA2 MAP1B PRX MPZ MTMR2 NDRG1 SBF2 FGD4 PARL LEPR NKX6-2 STMN1 LRSAM1 PLP1 SHC1 CNTNAP1 PLEC
LPIN1 PARP10 GJB1 SLC1A6 CANX PMP22 GARS1 FIG4 EGR2 UGT8 CCR10 ETV1 CD86 PHYH CLCN2 SLC5A3 NRCAM NRG1 TNR GNPAT GBX1 SCN8A

Gene set: abnormal nerve conduction
Link: http://www.informatics.jax.org/searches/Phat.cgi?id=MP:0005403
